TG(20:4(8Z,11Z,14Z,17Z)/22:4(7Z,10Z,13Z,16Z)/22:6(4Z,7Z,10Z,13Z,16Z,19Z))
Homo sapiens, Harmonizome dataset HMDB Metabolites of Enzymes

Link: http://www.hmdb.ca/metabolites/HMDB55644
Set type: metabolite
Association: protein-metabolite associations by manual literature curation
Measurement: association by literature curation

Genes (34):
- DGAT2 (diacylglycerol O-acyltransferase 2)
- APOA5 (apolipoprotein A5)
- APOC3 (apolipoprotein C3)
- MGLL (monoglyceride lipase)
- MOGAT2 (monoacylglycerol O-acyltransferase 2)
- APOA4 (apolipoprotein A4)
- CETP (cholesteryl ester transfer protein)
- CPT1B (carnitine palmitoyltransferase 1B)
- APOA1 (apolipoprotein A1)
- LIPC (lipase C, hepatic type)
- CES1 (carboxylesterase 1)
- PNLIPRP2 (pancreatic lipase related protein 2 (gene/pseudogene))
- LIPG (lipase G, endothelial type)
- PNPLA3 (patatin like domain 3, 1-acylglycerol-3-phosphate O-acyltransferase)
- CPT2 (carnitine palmitoyltransferase 2)
- APOE (apolipoprotein E)
- APOB (apolipoprotein B)
- CD36 (CD36 molecule (CD36 blood group))
- MOGAT3 (monoacylglycerol O-acyltransferase 3)
- LPL (lipoprotein lipase)
- LIPA (lipase A, lysosomal acid type)
- CPT1A (carnitine palmitoyltransferase 1A)
- P4HB (prolyl 4-hydroxylase subunit beta)
- MOGAT1 (monoacylglycerol O-acyltransferase 1)
- PLB1 (phospholipase B1)
- PNPLA4 (patatin like domain 4, phospholipase and triacylglycerol lipase)
- PNLIPRP1 (pancreatic lipase related protein 1)
- MTTP (microsomal triglyceride transfer protein)
- PNLIP (pancreatic lipase)
- CEL (carboxyl ester lipase)
- DGAT1 (diacylglycerol O-acyltransferase 1)
- LIPE (lipase E, hormone sensitive type)
- SLC27A1 (solute carrier family 27 member 1)
- LIPF (lipase F, gastric type)
